GO term: positive regulation of astrocyte chemotaxis
Species: Rattus norvegicus
Database: Gene Ontology annotations
Description: Any process that activates or increases the frequency, rate or extent of astrocyte chemotaxis.
Identifier: GO:2000464
Parent terms: is a positive regulation of chemotaxis; is a positive regulation of glial cell migration; is a regulation of astrocyte chemotaxis
Regulates: positively regulates astrocyte chemotaxis
Aspect: biological process
Evidence codes: ISO sequence orthology; ISS sequence or structural similarity

Genes annotated directly (1):
- Ccr2 (C-C motif chemokine receptor 2): involved in, ISS; ISO
